Organism: Mus musculus
Source: DIANA-TarBase v9 (part 2 of 2)

Targets supported by HITS-CLIP, continued:
Slc16a12, Rabgap1, Pkp4, Pdss2, Psmg2, Sh3glb1, Gata3, Rac1, Rab35, Mlxip, Wipi2, Zfp692, Snap29, Dnaja4, Rora, Nup85, Relb, Pex5, Ptdss1, Dapk1, Sptlc1, Atg4b, Dstyk, Uba2, Klhl28,
Chd4, Chd1, Tmem170b, Slc44a1, Arpc1a, Stk35, Rgl2, Map3k11, Aggf1, Itga5, Usp5, Gramd1c, Ces2g, Slc12a4, Pigt, Frem2, Pxk, Sec24a, Itpripl1, Dlg1, Mbnl2, Pnrc1, Cul5, Orc1, Srgap2,
Strn3, Kdm5b, Birc3, Arhgdia, Lmo4, Arhgap21, Hus1, Dnajc3, Pdk2, Spag5, Psat1, Fam8a1, Fbxl4, Susd6, Gtpbp4, Fmo1, Acod1, Smyd2, Gpatch2l, Mex3c, Arhgap20, Stat1, Pon2, Anp32e, Nipa2,
Ces1b, Afg1l, H1f0, Ncoa4, Rfx5, Stau1, Gbe1, Akirin1, Tube1, G2e3, Lrwd1, Gm44502, Cdk13, Kif2c, Sf3a1, Oga, Tiparp, Lig3, Dock5, Camk2b, Snap25, Tex15, Ociad1, Nkrf, Tacc2,
Cux1, Myo9a, Fubp3, Ms4a6b, Kitl, Wtap, Ikbkg, Yes1, Fto, Lcp2, Ttyh3, Sult1a1, Cadm4, Trim41, Tmem248, Hsd3b7, Phykpl, Rabac1, Emg1, Arfgef3, Rnmt, Esyt1, Arid5b, Zfp652, Atp5f1b,
Cdk9, Mrpl9, Bcl2l11, Gtf3c3, Csnk1g1, Mtif2, Casp8, Commd1b, Bcorl1, Mmut, Fchsd2, Patz1, Napg, Srm, Dab2ip, Suds3, Mapk8ip3, Rc3h2, Zmiz1, Ccdc47, Ksr1, Tspan13, Tars1, Tsc2, Eny2,
Zfyve16, Gnb1, Nup37, Pum1, C9orf72, Garin3, Acvrl1, Abca3, Mccc1, Srcap, Tlk1, Syncrip, Pik3c2a, Kdm5c, Stk16, Bcap31, Zfp800, Sacs, Psd3, Rsbn1l, Apbb1ip, Sass6, Pdik1l, Stk38, Ppp1r3b,
Mob3c, Smim8, Gadd45g, Nipbl, G3bp1, H2-Eb1, Myo18a, Arhgef7, Jazf1, Wee1, R3hdm4, Arhgap12, Stard5, Trim25, Aass, Cndp2, Chd2, Brca2, Zfp58, Lrrc10, B3galnt2, Eif6, Prmt6, Stard10, Nup153,
Zfr, Sel1l, Qki, Rtcb, Tut7, Ankrd10, Med27, Vkorc1l1, Itgb1, Alb, Purb, Nadsyn1, Cox17, Dhx15, Usp33, Phf20, Nbr1, Pik3c3, Gon4l, Zbtb38, Hdac7, Ugt2b5, Ubfd1, Tmem68, Zfp696,
Cyp3a13, Atp6v0d2, Mical3, Asl, Brd2, Rev3l, Gatad2a, Crybg3, Slc25a51, Krit1, Rad23b, Wdr1, Ccdc181, Septin11, Slc71a2, Phf6, Gramd4, Nop9, Itm2c, Smpd1, Snapc1, Zc3h12c, Itpr2, Erbin, Ndrg3,
Calcoco1, Ugdh, Dmap1, Amz2, Smurf2, Wdfy4, Golga3, Slc23a2, Vps54, Ptcd3, Upp2, Lipa, Dnajc5, Kdm2a, Sash1, Ints8, Dmac2, Prpf8, Rbms1, Lonrf1, Cd2ap, Ivns1abp, Dennd4c, Metap2, Cyp3a11,
Nipsnap3b, Tcirg1, Tmem65, Tat, Foxp1, Trmt11, Tdp2, Jade3, Rbm27, Ttc7, Crtc3, Slc19a2, Ccl4, Pcdh10, Tap2, Smarcc2, Dennd2d, Plxnb2, Ticrr, Ptbp3, Myo18b, Gpat4, Pdk1, Tead1, Fat2,
Plpp2, St3gal4, Ifitm3, Appl1, Usp47, Gas2l3, St8sia6, Hcfc1, Cops3, Ecpas, Inpp4b, Cdc25a, Ces1e, Gstm1, Reln, Kmt2c, Ciita, Nr1h2, C6, Birc2, Ubqln1, Stimate, Yae1d1, Aox3, Thbd,
Wbp2, Arpc4, Stard9, Rlim, Evi2, Slc25a44, Zfp512b, Rap1gap2, Snrpd1, Zfp592, Igf1, Rnf2, Gm20716, Fam20b, Mynn, Klhl2, Pcdh7, Svil, Med24, Spcs2, Abcb7, Stc1, B4galt3, Map2, Mettl13,
Lpp, Zmiz2, Ppp4r2, Polr2m, Pnkd, Zc3h13, Yrdc, Sack1d, Fndc3b, Pdlim2, Vps37a, Lars1, Rassf8, Ptpn12, Ncoa7, Bub1b, Ifit1, Hbegf, Osbpl1a, Nr2c2, Mbnl1, Jak1, Ddx54, Oat, Trpm3,
Rab8b, Eif4b, Tardbp, Itm2a, Dpf2, Atrnl1, Trim68, Npepps, Gabrr2, Wdr26, Hoga1, Rffl, Cnot7, Ganab, Cox6b1, Cd99l2, Gpr21, Sec14l1, Hnrnpdl, Wdhd1, Rassf2, Ap1b1, Tex30, Tbc1d25, Fsbp,
Prkd3, Psme4, Mcu, Srsf3, Tgm2, Ireb2, Dnajc6, Arhgap15, Ezh2, Jarid2, Sc5d, Edrf1, Mospd2, Plk1, Cep43, Atp1a1, Tjp1, Ipo9, Bex3, Abca2, Ndufv1, Eri1, Pdha1, Nfyb, Cyp2c23,
Tada2b, Alg8, Flii, Fmo5, Rnf139, Tasor, Srpk2, Smpd4, Csad, Fbxo22, Wipf2, E2f7, Exosc4, Apob, Ankle2, Cnot1, A130010J15Rik, Tsr1, Dld, Sap18, Sobp, Map3k1, Mfhas1, Usp13, Aptx,
Rps5, Dnmt3a, Dnajb14, Cenpf, Faah, Nusap1, Dhx30, Mrpl15, Lhfpl2, Mllt1, Plxna4, Ik, Clybl, Gm49405, Puf60, Pfkm, AI597479, Coro1a, Cped1, Brk1, Marcks, Tns3, Pcyt1a, Pgam5, Fasn,
Donson, Thap1, Taf1a, Wasl, Sdc1, Bub3, Kdm3a, Syvn1, Ttc38, Faap20, Afm, Nfatc2, Lmbrd1, Cwc15, Smox, Cnksr2, Dip2b, Ddx21, Rfc5, Coq10b, Zfp945, Ypel3, Usp14, Sec61a1, Kin,
Dnah8, Fam91a1, Camk2g, Map4k2, Akap1, Abcf3, Sec24d, Ikzf2, Paip1, Cstf2, Zfp36, N4bp2, Nfib, Ppp3cb, Thap4, Tfrc, Man2a1, Ddx5, Lifr, Stoml2, Maz, Mgst2, Pms1, Tubgcp6, Alas2,
Rgs5, Mccc2, Ctla2a, Asf1b, Amn1, Ago1, Celsr2, Rapgef5, Dcun1d5, Nhp2, Cpeb2, Rpa3, Mlec, Usp48, Zmynd8, Mios, Msi2, Gpatch1, Espl1, Akt3, Zbtb42, Ccnj, Abraxas2, Mapk6, Usp37,
Pik3ip1, Casp6, Dock6, Herpud1, Adgrl4, Tcn2, Mcm6, Sugt1, Knl1, Fam120a, Vti1b, Igfbp4, Dcaf7, Grb2, Jcad, Magi3, Lancl3, Iars1, Rfx1, Ano10, Tlcd4, Pms2, Cyp2c29, Hycc2, Ets1,
Klhl6, Utrn, Klf4, Pon3, Zbtb11, Capza2, Snx5, Atp11c, Xpnpep1, Tmem214, Nif3l1, Ndufb9, Rab6b, Jmy, Mast2, Ddx17, Setd3, Nrf1, Agap2, Hnrnpm, Maml2, Vbp1, Urb1, Siglec1, Taf4b,
Ppp2r1b, Epg5, Zbtb37, Pacsin3, Top3a, Cd55, Apoc3, Sesn3, Sf3b3, Rnf7, Septin7, Plin3, Rab21, Cfl2, Selenop, Pex7, Adgrg1, Caprin1, Htt, Klf2, Zfp638, Stag1, Akr1b10, Grina, Slc24a2,
Hao1, Usp38, Gm37240, Cd4, Arl8a, Gpr158, Hdlbp, Actr1b, Rragc, En2, Gorab, Prkch, Il10, Trim55, Gtf2h5, Ufl1, Golga4, Prmt7, Ip6k1, Parpbp, Eif4a3, Rasgef1b, Adam8, Tmem86b, Smad3,
Lair1, Abhd15, Prkcb, Phtf2, Zdhhc9, Spty2d1, Atxn7l1, Tle1, Kntc1, Dcp2, Mrpl39, Cnnm2, Smu1, Fbxo34, Tmpo, Fbxo32, Ncapd3, Gls2, Pcid2, Mapk8, Lclat1, Enox2, Mms22l, Trim35, H6pd,
Cipc, Fem1c, Rrm2, Glul, Npc1, Rock2, Cpd, Atg4c, Sf3b6, Cbfb, Hspbap1, Szrd1, Dag1, Fam20c, Xylt1, Spdl1, Gpr85, Hnrnpa2b1, Bltp2, Tnrc6b, Capzb, Ghitm, Calm2, Elf4, Lmnb1,
Negr1, Aldh9a1, Rnf13, Tmem131l, Dnajc21, Herc4, Cwf19l1, Pals2, Med13l, Dars1, Elf2, Slirp, Phip, Ccdc59, Mmp24os1, Slc25a23, Ntrk2, Csnk1a1, Sp4, Irx4, Rttn, Gtf2h4, Zfp597, Zfp850, Pes1,
Gbp8, Ktn1, Met, Map2k7, Ryr2, Ngly1, Slc11a2, Whamm, Gna11, Mug1, Ly75, Dnase1l3, Llgl1, Nrbf2, Qrich1, Prdx5, Prdx3, Zdhhc17, Anapc2, Smcr8, Bub1, Zfp729a, Tns2, Slc25a25, Exosc5,
Rrp1b, Brap, Tex9, Uqcrfs1, Ctnna1, Zfp322a, Slfn5, Rpa1, G3bp2, Slc35a5, Rnf146, Metap1, Xpo6, Zfp639, Mcm3ap, 2900026A02Rik, Lgr4, Csf2rb, Vav2, Trp53inp1, Gmnn, Decr1, Riok2, Jam3, Surf6,
Gsta3, Wfdc21, Fga, Nav3, Rfxank, Nt5c1a, Pglyrp2, Suv39h2, Rras2, Dgcr8, Yod1, Egln3, Akap12, Glrb, G6pc1, Stard4, Fzd3, Mcrip2, Zfp148, Nrxn2, Clcn3, Rbm6, Cops5, Etv3, Lsm1,
Hgd, Ap2b1, Acp2, Idh1, Fzd7, Traf4, Akap6, Zbtb20, Togaram1, Atp5f1e, Zc3h4, Prpf39, Isca2, Zfp142, Mastl, Zyx, Tpr, Tyw2, Araf, Hnrnpab, Cblb, Tent2, Mgat4a, Mlh1, Haus6,
Zfp563, Gtf2i, Heg1, Dgcr2, Txndc15, Asap1, Tent5a, Cpeb4, Ilf3, Scaf4, Sin3a, Nosip, Tpm1, Zfp677, Stx7, H3c3, Homer1, Creb3l2, Ctr9, Rnf138, Nrgn, Shb, Nell2, Iws1, Kctd12,
Kdr, Tpp1, Abhd17c, Ghr, Lims2, Washc4, Mindy3, Lgals8, Chd6, Dpp4, Glud1, Dbf4, Rpp25l, Cd164, Tmem106b, Lpgat1, Ltf, Ctnnb1, Ccnc, Uhrf2, Cd81, Nudcd1, Mn1, Vars2, Dusp11,
Tet1, Arhgap45, Trib1, Acy1, Fancl, Prdm2, Ddx56, Sdhc, Tbp, Xtbd1, Ddx50, Nfat5, Nhlh2, Ccdc93, Mrpl18, Neb, Rtp4, P2ry6, AU040320, Gar1, Gatd3a, Il12rb2, Atp2a3, Cdk16, Tmtc2,
Tgfbr3, 2310061I04Rik, Hsf1, Taf2, Stk4, Nyap2, Pgp, Pzp2, Dnah7a, S1pr1, Slc35e3, Wdr48, Pak1, Sin3b, Raly, Umps, Prpf19, Irf5, Atf7ip, Fkbp8, Adap1, Myo1g, Dhx40, Abhd18, Efna5,
Slc35b3, Rrp7a, Dbt, Foxj3, Uros, Pds5b, Vps13b, Hivep3, Usp25, Cnot4, C3, Maob, Rab6a, Ube2g1, Prkaca, Mtr, Ofd1, Isoc2a, Garnl3, Cyth2, Ttll3, Senp1, Vdac2, Bcl2l1, Eif3b,
Tmem161a, Cptp, Diaph3, Parp3, Mrps2, Spag9, Nhlrc1, Zfp54, Akr1c13, Rb1cc1, Ubiad1, Itsn1, Arhgef18, Vldlr, Parp14, Mrps28, Otulin, Lrig2, Tent4a, Nploc4, Lmtk2, Mtdh, Mmgt1, Ints9, Sema6a,
Ppp1r11, Ube4a, Rsl1d1, Usp49, Btbd7, Aimp2, Hapln1, Gys2, Rrp1, Hk3, Apex1, Igfbp2, Mzt1, Lsamp, Stab1, Sulf2, Bcl7b, Zfp91, Mphosph10, Fads2, Nars2, Palb2, Xdh, Fhip2b, Sowaha,
Msn, F7, Cdyl, Snx17, Ptpn7, Wasf2, Eif3a, Ube2z, Qsox1, Atp5mj, Pura, Srbd1, Slk, Rufy3, Pitpnm1, Prrc2c, Zfp275, Elmo1, Ccn4, Fbxo38, Qser1, Eepd1, Snd1, Ahctf1, Adgrl1,
Egr2, Itpr3, Lmbr1l, Plau, Ddx1, Bkgd, Uspl1, Phka2, Clint1, Naa12, Ube2q1, Nup210l, Ubr3, Pcmtd2, Eeig1, Pnpla8, Ppme1, Sub1, Plekhb2, Nfkbie, Yipf3, Cav1, Hsf2, Vnn1, Nbas,
Nfe2l2, Smarca4, Mcm5, Nucks1, Ak2, Ctdp1, Neurl4, Zswim6, Plat, Retreg1, Kcnk9, Nup155, Snrpb, Hdac8, Traf7, Mepce, Spred2, 1110004F10Rik, Slc35f5, Csf1r, Hagh, Ss18, Cep20, Nfkb2, Ppp2ca,
Zfp36l2, Apool, Dus1l, Ldb1, Nrp1, Camk1d, Pygb, Ppat, Clcn6, Irf2bpl, Metrnl, Myom2, Drg2, Sec16b, Prodh2, Tbc1d10a, Nxn, Rtn4, Blnk, Bbx, Hibadh, Fn3krp, Klf9, Wdr90, 2010003K11Rik,
Pot1a, Ing2, Atox1, Mef2d, Ltn1, Thoc7, Creb1, Supt6, Cps1, Rpgrip1l, Tpm3, Strip2, Ctla4, Gnpat, Srpk1, Supt20, Sec23b, A430005L14Rik, 4833439L19Rik, Mon2, Med17, Supt16, Pcyt2, Snn, Taf3,
Tox, Asph, Abca7, Ccn2, Rngtt, Tnfrsf18, Eml1, Alg2, Ephb2, Atad2b, Kifbp, Inppl1, Tgm1, Fhip1a, Or5v1b, C4b, Rsrc2, Agrn, Ndufs4, Plk2, Cavin4, Cdca7, Cpeb3, Gstp3, Ormdl3,
Prkar2a, Dst, Tmem243, Tbx21, Tnrc6a, Bin2, Slc35d1, Arid1b, Zfp26, Tcf12, Unc50, Kctd3, Ptar1, Etnk1, Ddx3x, Gne, Aifm1, Zfp146, Atosb, Rnf114, Tm9sf2, Lrrfip1, Ing5, Cip2a, Luc7l,
Rel, Flt4, Tbc1d30, Dcaf5, Mxd4, Osbp, Fcho2, Rps6ka5, Cd1d1, Vamp4, Znrf2, Srsf1, Rdx, Manf, Junb, Rbm12, Nes, Cadm1, Ammecr1, Phf24, Nek9, Trpc4ap, Pah, Rasal2, Pfkp,
Ier3ip1, Akna, Ugt2a3, Gin1, Gpkow, Alox5ap, Rab11fip5, Top1mt, Pdia3, Nexmif, Magoh, Adipor2, Mylip, Acer2, Bmp2k, Smc3, Kcnq3, C8b, Hnrnph1, Nipal1, Rnh1, Ampd3, Aqp4, Ssbp2, Adam1a,
Sec24b, Mthfd2, Mpeg1, Pgrmc2, Rasa2, Hmgcs1, Rnpc3, Apoa4, Ino80, Uox, Ppp1r37, Axl, Vcl, Comt, Med23, Soat1, Naa25, Cdc14b, Hivep2, Ube2e2, Nampt, Xbp1, Thoc2, Npepl1, Mbtd1,
Rad21, Ephb4, Tmem87b, Atad5, Zgpat, Bach2, Lax1, Smc1a, Slc4a3, Gata2, Nlk, Mapk1ip1l, Mknk2, Mllt3, Mpc1, Wdr6, Tle4, Mycbp, Fgd6, Sec31b, Cep95, Klhl25, Clk2, Txnl1, Spn,
Sf1, Nacc1, Tab3, Scyl2, Cib1, Ankrd52, Rfc4, Saraf, Gsto1, Ammecr1l, Cyth3, Pten, Insig2, Cntn1, Aga, Rps6kb2, Ints2, Prpsap1, Galnt6, Elk1, Timm17b, Pik3ca, Pcf11, Arg1, Aspm,
Arfgap1, Zfp318, Zfp609, Mis12, Bhlhe40, Apcs, Macir, Itfg1, Ncor1, Sri, Stxbp2, Pias4, Bmal1, Alg9, Adam19, Klf3, Brd7, Sec62, Ddx3y, Crybg2, Nfe2l1, Lipe, Ralgps2, Mtfr1l, Spata13,
Trim7, Gfod1, Hectd1, Uap1l1, Heatr1, Pank4, Hsd17b4, Usp9x, Birc6, Trappc14, Zfp715, Gm57857, Prorp, Gpn3, Wwp1, Mfn2, Ppp2cb, Rnf167, Zhx1, Tagln2, Tiam1, Kdm7a, Psmb4, Haus2, Dennd1b,
Zdhhc13, Iqcc, Atp5pb, Snx13, Cish, Yeats2, Idh3a, Ankmy2, Rnf149, Emsy, Ints4, Rnf10, A630001G21Rik, Lig1, Dgke, Polr3e, Gnas, Pdia5, Crim1, Hspg2, Ppm1f, Lats2, Morc2a, Spata6, Lpcat1,
Fah, Dek, Prpf40a, Pfkfb2, Setbp1, Sec31a, Tmtc3, Ptprg, Tprg1l, Rbak, Aspscr1, Nudt7, Herc2, Zfp120, Zfp451, Rap1b, Kng2, Il10ra, Tnfrsf1b, Meaf6, Piezo1, Ncoa6, Rab27a, Ercc6l, Slc12a7,
Slc25a12, Slc43a2, Cpt1a, Ces1c, Zmat3, Flot2, Pard6b, Hivep1, Nr1d2, Cdk17, Ptpa, Jmjd8, Gm49339, Mtmr6, Gpr132, Prep, Arf3, Hltf, Mettl21a, Plp1, Ucp2, Hjurp, Slc7a1, Kif1a, Max,
Atp6v1d, Abhd17b, Ctso, Prpf18, Nhlrc3, Bmpr2, Kcnd2, Rcor3, Ect2, Vdac1, Eloc, Mfn1, Pak2, Irgm2, Zeb2, Agpat5, Rnpep, Nedd4, Dop1a, Rnf216, Lypla1, Bag3, Rbbp7, Evi5l, Tlnrd1,
Cog6, Mttp, Pnisr, Gpat3, Trim66, Txndc11, Ap4m1, Pde3a, Nbeal1, Zfp579, Ugcg, Lpin2, Nmd3, Tex264, Kbtbd7, Pde2a, Sh2d2a, Lrrc14b, Zfp292, Prr36, Psmb9, 2810459M11Rik, Trak2, Angel2, Apc,
Wdr18, Eif2s3y, Polr1h, Esrra, Cfl1, Slc6a8, Hdhd2, Sptb, Rnf150, Ifnar2, Smad5, Sfswap, Ccar2, Zfp568, Gm45837, Zhx3, Creb3l3, Nemp2, Ifngr2, Nras, Stk40, Exosc8, Scn5a, Fitm2, Spart,
Palld, Tep1, Tax1bp1, Jup, Ggh, Plcxd2, Cand1, Arb2a, Gatad2b, Zkscan5, Bcl3, D030056L22Rik, Uhmk1, Nxf1, Cnot8, Zfp788, Gosr1, Zdhhc18, Ubap1, Ccnt1, Ehmt1, Ncbp1, Ptpra, Cops6, Bhlhe41,
Sav1, Pde4a, Pdp1, Rchy1, Tapbp, Pck2, Irf4, Acadm, Tfam, Rad54b, Nup133, Spidr, Sp3, Cand2, Epha7, Ahsg, Eef2, Ndc80, Ier5, Sesn2, Zfp704, Nus1, Irf6, Prelid2, Afg3l2,
Syngap1, Prkacb, Sh3tc1, Gfpt1, Cdc42, Mien1, Fnip2, Rhd, Zfp207, Tmem176b, Lamb2, B4galt5, Khsrp, Tango6, Tinf2, Etf1, Pdlim1, Hipk3, Fbxl6, Zfp395, Ctsz, Mdc1, Pigyl, Btbd10, Ctnnal1,
Egr1, Zfp512, Copb1, Cherp, Hal, Slc7a14, Rexo2, Ptprc, Med14, Ddrgk1, Rpa2, Dera, Kcnb1, Ube2w, Mef2a, Galk1, Dhrs7, Cetn2, Slc35d2, Acaca, Epb41l3, Btg1, Gpd1, Ubxn2b, Dhx32,
Smc2, Dcaf13, Ldah, Ncstn, Mppe1, Mcm4, Rit1, Ppip5k2, Eif3f, Rbm33, Lemd3, Hace1, Chtop, Ctcf, Gzf1, Casc3, Rdh14, Rgs1, Cd44, Csnk1d, Fcgr2b, Galnt1, Fryl, Lrfn4, Lrrc47,
Tet3, Cpn1, Il21r, Elfn1, Bdp1, Ankrd26, Hook3, Tspan7, Serpinf1, Hc, Son, Cdc27, Psmc5, Gabbr1, Ralgapa1, Apbb2, Slc37a3, Aftph, Utp20, Supt7l, Timd2, Wdfy1, Dop1b, Adcy6, Tmed8,
Nsd2, Msl3, Api5, Cdh11, Edem3, Paqr4, Nup58, Aar2, Mief1, Pds5a, Tmem234, Trappc13, Chd9, Ugp2, Cd274, Mrpl28, Ip6k2, Usp16, Sfxn5, Rspry1, Gan, Tlk2, Plec, Atg3, Osgep,
Ptp4a1, Pgpep1, Miga2, Nfkbid, Flywch1, Dnaja2, Tnip3, Fbxo3, Enpp4, Banp, Tmcc1, Aqr, Rtl5, Lrpap1, Smpd2, Sec24c, Mcam, Prkce, Neil1, Msl2, Slamf9, Pxn, Baz1a, Lratd2, Ranbp9,
Strn, Arrdc1, Sult2a8, Htatip2, Fam114a2, Acss1, Slc6a11, Mrpl3, Foxp4, Atg2a, Pgm1, Kdm6a, Sirt7, Ptdss2, Rin3, Tmem258, Phf3, Lin7c, Uhrf1, Arid3a, Acap1, B230219D22Rik, Smtnl2, Sik3, Ctnnd1,
Tmem121b, Slc39a14, Mtmr14, Zbtb26, Hmgn1, Zfp317, Atad1, Map2k1, Fars2, Rpn2, Gpt2, Lyz2, Wnk1, Zscan29, Ankrd12, Hmga2, Zcchc7, Rab22a, Gm20425, Zcchc24, Cep85l, Ccnd1, Add3, Anks1, Srd5a1,
Fos, Jrkl, Sesn1, Aak1, Spcs1, Serpina1e, Samd9l, Cnr1, Cert1, Trappc8, Shank3, Ndufb11, Zbtb44, Dsg2, Srsf11, Rp9, Ugt2b35, Gapvd1, Uso1, Cyrib, Kmt2d, Hif3a, Wsb1, Zc3h12d, Cdc42se2,
Hic1, Rbm5, Polr2b, Adnp2, Rps6ka3, Slc72a1, Oxsr1, Sec23ip, Sars2, Nfx1, Eci1, Arhgef6, Phactr2, Clstn1, Utp23, Ncbp3, Gls, Pskh1, Cst7, Cd180, Pcnx1, Tek, Imp4, Reps1, Psmc4,
Pttg1ip, Clcf1, Sun1, Neurl1b, Clcn4, Serpind1, Sec63, Slc7a6, Mib1, Asb7, Thap12, Vps39, Plcl1, Ndst3, Osgin1, Yipf2, Trib2, Serpini1, Rxylt1, Agpat3, Snx30, Ahi1, Nr3c1, Tnfrsf10b, Ythdf2,
Chl1, Gnl3l, Epm2a, Cflar, Fbxl20, Rpap3, Snapc5, Pspc1, Mga, Tent4b, Rif1, Hemk1, Arid4b, Cp, Chrm2, Serp1, Tigd2, Il17ra, Arpp19, Fam76b, Psen1, Garre1, Sowahc, Ap1ar, Wbp1l,
Nup205, Arl5b, C2cd3, Panx1, Hlx, 2010315B03Rik, Pou2f2, Prkaa2, Taf4, Cap2, Atf2, Pex6, Lrp12, Brd4, Uck2, Srp72, Qprt, Epc1, P2ry10, Des, Arhgap42, Aopep, Arap1, Mafg, C1d,
Cacna2d1, Maea, P4ha2, Eea1, Slc25a3, Anapc7, Wdr13, Blvra, Inafm2, Cgn, Rictor, Coq3, Myt1l, Fbxl14, F13b, Sec22b, Cct3, Afg2a, Uba1, L3mbtl3, Slc33a2, Chst2, Gjc1, Tpm3-rs7, Nptn,
Il4ra, Xpo4, Surf1, Antxr2, Bcl2, Mettl9, Zfp521, Derl2, Galk2, Tomm70a, Sell, Arfgef2, Pdgfra, Cdr2, Cdh2, Zfp948, Zfp606, Sp2, Pafah1b1, Aldh4a1, Prepl, Pomk, Tnks2, Csrnp1, Rhbdf2,
Tbk1, Matr3, Dhdh, Egfr, Elovl1, Pigc, Gm45871, Pde4b, Plod1, Xrn2, Ap3b1, Zfp24, Synj2bp, Psmd2, Mrps31, N4bp2l2, Senp6, Col4a2, Serbp1, Usp28, Nkiras1, Col1a1, Slco2a1, Tbxa2r, Zfp953,
Rbm25, Ddah1, Nav2, Rhot2, Tnfaip3, Cab39, Tmem219, Xpo7, Sgpl1, Hectd4, Kbtbd6, Utp15, Copb2, Tnfrsf26, Krtcap2, Pank2, Xpo1, Nkg7, Lrig1, Eif4e2, Zfp738, Arfip2, Slc35e2, Usp22, Cnot9,
Tgoln1, Ndufaf6, Adgre1, Sigmar1, Mdh2, Gspt1, Emilin1, Dync1i2, Zfp407, Rhoc, Slc7a2, Bptf, Tmem170, Osbpl11, Vma12, Atrn, Syngr2, Qdpr, Mrpl37, Ppp2r5a, Acsl5, Isyna1, Chst11, Chsy3, Cul2,
Rbl1, Dach1, Zfp467, Mier3, Eno1, Agk, Nagpa, Sh3d19, Optn, Med22, Tagap, Gde1, Coil, Itprid2, Krabd3, Pmm2, Plod2, Pcdhac2, Polr1d, Pigq, Kcnk5, Map7d1, Nup210, Ripk3, Neu3,
Ptprk, Aldh1a1, Btg2, Zfp36l1, Cyp11a1, Zfp472, Ndufa3, Alas1, Stk11ip, Pfn2, Ranbp2, Mrpl24, Anapc5, Nat8f1, Dhx8, Rragd, Sap130, Peak1, H2-D1, Med15, Mbd5, Gnptab, Nol6, Kdm1a, Rap2b,
Slc2a3, Tlr7, Slc27a2, Igfals, Tmem33, Cdc73, Stard3nl, Spry2, Scara5, Kctd12b, Ddi2, Uroc1, Arid2, Mrps6, Scaf1, Aadat, Pcgf5, Recql, Larp4b, Brip1, Cytip, Furin, 4930523C07Rik, Cap1, Arid1a,
Gnai2, Trir, Fam107b, Kctd20, Cep192, Adamts6, Rgs2, Fam149b, Map3k14, Ago3, Chka, Fnbp1, Usp34, Tmc6, Vav1, Clec12a, Dnajc10, Zbtb39, Ndufc2, Gsk3b, Zfp462, Nemf, Atp6ap2, Icam1, Mcm10,
Suco, Cbs, Zbtb5, Hsph1, Usp20, Yif1a, Nt5c2, Mphosph8, Tank, Rbm8a, Msh2, Gm49378, Jak2, Ccnk, Fbxo31, Mosmo, Rdh10, Arfip1, Virma, Ccn1, Midn, Lmo7, Usp42, Sfr1, Zfp646,
Upf1, Mfsd1, Ppp1r13l, Psap, Tbcc, Irak1, Proser1, Cfi, Mmp16, Memo1, Hacl2, Acadsb, Mthfr, Vsig10, Drg1, Caskin2, Impact, Kdm4c, Cast, Crot, Eprs1, Fbxw11, C1galt1, Rbm48, Ppan,
Bltp1, Chchd2l2, Zfp608, Cd53, Nadk2, Rxra, Ankrd27, Fam133b, Cd27, Tbxas1, Clip1, Spg11, Fbrsl1, Ky, Leo1, Hspd1, Naa16, Phlda1, Map2k4, P4hb, Nabp1, Kmt2e, Exoc3, Psip1, Gm45928,
Appbp2, Polh, Emc7, Ppp1r12a, Map3k5, Tnfaip1, Socs6, Unc13c, Synpr, Txnl4a, Ppp1r18, Zfyve9, Ccdc71l, Psmd14, Rorc, Nisch, Myo5a, Ankra2, Abcc2, Vegfb, Rnft1, Tnr, Ap1g1, Golgb1, Sh3rf1,
Fundc1, Nln, Dmgdh, Tnpo1, Rpl30, Crybg1, Cd163, Sik1, Or5p58, Cep135, Ldlr, Mbp, Pccb, Zxdc, Dnajc13, Zrsr2, Nub1, Mcm2, Hsdl2, Cds2, Rfxap, Terf2, Ier3, Trim33, Wdr11,
Vps13d, D5Ertd579e, Cdc23, Psd4, Fhip2a, Efr3a, Wdfy2, Smarcd2, Cd47, Fpgt, Nrdc, Ikzf1, Aqp11, Slco5a1, Sdc2, Mrpl21, Pgm2l1, Rasa3, Socs2, Zfp955a, Tor4a, Il2ra, Tusc3, Cdkn1a, 0610030E20Rik,
Tmx1, Hopx, Diaph2, Zfp251, Herc1, Iffo1, Mindy1, Hars2, Hipk1, Slx9, Tbl3, Usp19, Vav3, Gns, Aldh1l1, Atxn7, Odf2, Pyroxd2, Rbm38, Cnot6, Litaf, Sulf1, Tmed5, Vps13a, Sacm1l,
Heca, Prmt1, Mid1ip1, Nudt16l1, Sfrp1, Asf1a, Txndc12, Zbtb6, Il6ra, Poldip2, Dusp8, Gk, Pknox1, Cltc, Sar1a, Zng1, Cpne1, Snx19, Stard7, Srrm2, Wdr3, Slc8b1, H2bc7, Slc5a3, Zfp189,
Itpr1, Ncoa2, Trak1, Kat6b, Tdp1, Sting1, Gen1, Lilrb4b, Asgr1, Atxn2, Rab2a, Wdr83, Srgap3, Mtmr3, Asb2, Zfp52, Tnf, Il16, Cybb, Zbp1, Pstpip2, Polr2l, Aldh5a1, Brwd1, Sema6d,
Tbrg4, Gapdh, Sit1, Armh3, Arhgap4, Tcof1, Usf3, Tpcn2, Strbp, Usp15, Tnrc18, Mrps23, Ywhab, Arl4c, Rab8a, Vamp2, Efl1, Gtpbp1, Tedc1, Gtf2e2, Bche, Dlc1, Rbm12b2, Lrp10, Itga7,
Pank3, Erp29, Polr3g, Ndufb5, Cdc42bpb, Tacc1, Sox5, Prpf4, Amot, Itih3, Mug2, Zfp53, 3425401B19Rik, Vhl, Gem, Pxmp2, Igf2r, Ndrg2, Cep350, Hnrnpu, Ssh1, Ciapin1, Gtf3c2, Slc6a6, Pfkfb1,
Pdk3, Kdm4a, Coro7, Eif4h, Uxs1, Tram1, Osgepl1, Ccm2, Filip1l, Gart, Vps18, Bri3bp, Ifrd1, Atrx, Cutc, Polr3k, Phf8, Prpf31, Morc3, Htr2c, Atg2b, Gzmb, Eif5b, Crtam, Kif2a,
Mapkapk2, Erg28, Pcmtd1, Yap1, Ccdc88a, Mad2l1, Preb, Slc25a17, Igtp, Uvrag, Acads, Zcchc2, Ttpa, Pdcd4, Celf2, Ssc4d, Nkain1, Eif2ak4, Ptpre, Dbi, Nfatc3, Arhgap35, Calcrl, Lasp1, Rbm45,
Pcnt, Atosa, Copa, Scly, Trim24, Xpo5, Atg13, Stox2, Trafd1, Psmc3

Targets supported by HITS-CLIP, Western Blot (1):
Runx1

Targets supported by HITS-CLIP, qCLASH (7):
Adora2b, Dipk1a, Dot1l, Kpnb1, Npm1, Taf1d, Tmem38b

Targets supported by qCLASH (2):
- Gm7970 (predicted gene 7970)
- Gm8229 (predicted gene 8229)

microRNA: mmu-miR-27a-3p
